# MP:0001963 abnormal hearing physiology

Organism: Mus musculus
Source: Enrichr library MGI Mammalian Phenotype 2017
Set type: genes associated with a phenotype

Genes (21):
- Nr2f1 (nuclear receptor subfamily 2, group F, member 1)
- Dnah5 (dynein, axonemal, heavy chain 5)
- Slc12a2 (solute carrier family 12, member 2)
- Ap3d1 (adaptor-related protein complex 3, delta 1 subunit)
- Ednrb (endothelin receptor type B)
- Mecp2 (methyl CpG binding protein 2)
- Ptn (pleiotrophin)
- Gdf6 (growth differentiation factor 6)
- Kcna1 (potassium voltage-gated channel, shaker-related subfamily, member 1)
- Lrp2 (low density lipoprotein receptor-related protein 2)
- Map1a (microtubule-associated protein 1 A)
- Cdh23 (cadherin related 23 (otocadherin))
- Mdk (midkine)
- Atp2b2 (ATPase, Ca++ transporting, plasma membrane 2)
- Mitf (melanogenesis associated transcription factor)
- Tyrp1 (tyrosinase-related protein 1)
- Tmc1 (transmembrane channel-like gene family 1)
- CKMT1A
- Tecta (tectorin alpha)
- Myo7a (myosin VIIA)
- Rpl38 (ribosomal protein L38)
